dendrite extension
Caenorhabditis elegans, Gene Ontology annotations

Long distance growth of a single dendrite involved in cellular development.

Identifier: GO:0097484
Parent terms: is a neuron projection extension
Aspect: biological process
Evidence codes: IBA biological aspect of ancestor

Genes annotated directly (1):
- C49H3.3 (UPF0642 protein YBL028C): involved in, IBA
